Organism: Homo sapiens
Source: miEAA, miRPathDB Reactome mature

microRNAs (46):
- hsa-miR-133a-5p
- hsa-miR-1293
- hsa-miR-4758-5p
- hsa-miR-296-3p
- hsa-miR-6745
- hsa-miR-208a-3p
- hsa-miR-196b-5p
- hsa-miR-6802-5p
- hsa-miR-320b
- hsa-miR-760
- hsa-miR-208b-3p
- hsa-miR-98-5p
- hsa-miR-744-5p
- hsa-miR-629-5p
- hsa-miR-6793-5p
- hsa-miR-652-3p
- hsa-miR-186-5p
- hsa-miR-6759-5p
- hsa-miR-34c-3p
- hsa-miR-363-5p
- hsa-miR-4507
- hsa-miR-3940-5p
- hsa-miR-34a-3p
- hsa-miR-6748-5p
- hsa-miR-1276
- hsa-miR-1246
- hsa-miR-6756-5p
- hsa-miR-6839-3p
- hsa-miR-193b-3p
- hsa-miR-1238-5p
- hsa-miR-100-5p
- hsa-miR-138-5p
- hsa-miR-4483
- hsa-miR-615-3p
- hsa-miR-8057
- hsa-miR-449a
- hsa-miR-5004-3p
- hsa-miR-4766-5p
- hsa-miR-429
- hsa-miR-3935
- hsa-miR-6766-5p
- hsa-miR-146a-3p
- hsa-miR-31-5p
- hsa-miR-6822-3p
- hsa-miR-5693
- hsa-miR-34a-5p

microRNA set: Formation of the beta-catenin:TCF transactivating complex
